CEFACLOR
Homo sapiens, Probes & Drugs

Targets (10):
- ALDH1A1 (aldehyde dehydrogenase 1 family member A1): biochemical pActivity 4.8
- MAPT (microtubule associated protein tau): biochemical pActivity 4.8
- TDP1 (tyrosyl-DNA phosphodiesterase 1): biochemical pActivity 4.3
- KDM4E (lysine demethylase 4E): biochemical pActivity 4.75
- CYP3A4 (cytochrome P450 family 3 subfamily A member 4): biochemical pActivity 4.4
- FBXO3 (F-box protein 3): biochemical pActivity 4.85
- KMT2A (lysine methyltransferase 2A): biochemical pActivity 4.6
- MEN1 (menin 1): biochemical pActivity 4.6
- HSD17B10 (hydroxysteroid 17-beta dehydrogenase 10): biochemical pActivity 4.5
- HPGD (15-hydroxyprostaglandin dehydrogenase): biochemical pActivity 4.65
